PVALB+ LRIG3+ Layer 5 GABAergic Neuron CL0000617
Homo sapiens, Enrichr library Azimuth Cell Types 2021

Set type: marker genes of a cell type
Resource: https://azimuth.hubmapconsortium.org/

Genes (10):
GPR149 HGF LHFPL3 LRIG3 MEPE PLCE1 PVALB RIT2 ROBO1 TMTC2
